Organism: Homo sapiens
Source: DisGeNET, all sources
Class: Disease or Syndrome

Score 0.3 or more (1):
KIF11

Score below 0.1, mostly text-mined (6):
KIF1A, CACNA1A, ITPR1, SPTBN2, SETX, APTX

Disease: Lymphedema, microcephaly and chorioretinopathy syndrome
UMLS: C1835265
